# brachycephaly, trichomegaly, and developmental delay

Organism: Homo sapiens
Source: Rat Genome Database disease ontology annotations
Evidence codes: IAGP association of genotype and phenotype

A syndrome characterized by brachycephaly, trichomegaly, and developmental delay, without anemia, that has material basis in heterozygous mutation in the RPS23 gene on chromosome 5q14.

Genes annotated directly (1):
- RPS23 (ribosomal protein S23): IAGP from ClinVar; IAGP from OMIM; IAGP from ClinVar PMID:25741868

Identifier: DOID:0070415
Synonyms: BTDD; Macinnes syndrome; MCINS
Parent terms: is a autosomal dominant disease; is a intellectual disability; is a syndrome; is a craniosynostosis; is a hair disease; is a Facies; is a Developmental Disabilities
